Organism: Homo sapiens
Source: Enrichr library Tabula Sapiens
Set type: marker genes of a cell type
Resource: https://tabula-sapiens-portal.ds.czbiohub.org/

Genes (100):
- RPL12 (ribosomal protein L12)
- CXCL8 (C-X-C motif chemokine ligand 8)
- LGALS1 (galectin 1)
- RPL7A (ribosomal protein L7a)
- RPL19 (ribosomal protein L19)
- RPLP1 (ribosomal protein lateral stalk subunit P1)
- RPS16 (ribosomal protein S16)
- RPL39 (ribosomal protein L39)
- MT-ATP6 (mitochondrially encoded ATP synthase 6)
- RPL35A (ribosomal protein L35a)
- PTMA (prothymosin alpha)
- RPL28 (ribosomal protein L28)
- RPS9 (ribosomal protein S9)
- RPL23A (ribosomal protein L23a)
- RPL18A (ribosomal protein L18a)
- RPL14 (ribosomal protein L14)
- MT2A (metallothionein 2A)
- TMSB4X (thymosin beta 4 X-linked)
- ADIRF (adipogenesis regulatory factor)
- RPS8 (ribosomal protein S8)
- GAPDH (glyceraldehyde-3-phosphate dehydrogenase)
- RPS6 (ribosomal protein S6)
- RPL35 (ribosomal protein L35)
- SPARCL1 (SPARC like 1)
- RPLP2 (ribosomal protein lateral stalk subunit P2)
- MYL9 (myosin light chain 9)
- MT-ND4 (mitochondrially encoded NADH dehydrogenase 4)
- MT-CO1 (mitochondrially encoded cytochrome c oxidase I)
- RPL15 (ribosomal protein L15)
- FAU (FAU ubiquitin like and ribosomal protein S30 fusion)
- TAGLN (transgelin)
- RPL6 (ribosomal protein L6)
- MGP (matrix Gla protein)
- TPM2 (tropomyosin 2)
- COL1A1 (collagen type I alpha 1 chain)
- RPL34 (ribosomal protein L34)
- CALD1 (caldesmon 1)
- EIF1 (eukaryotic translation initiation factor 1)
- RPS2 (ribosomal protein S2)
- FTH1 (ferritin heavy chain 1)
- RPS7 (ribosomal protein S7)
- RPS24 (ribosomal protein S24)
- TMSB10 (thymosin beta 10)
- IER3 (immediate early response 3)
- RPS18 (ribosomal protein S18)
- RPS15 (ribosomal protein S15)
- MT-ND3 (mitochondrially encoded NADH dehydrogenase 3)
- MT-CYB (mitochondrially encoded cytochrome b)
- EEF1A1 (eukaryotic translation elongation factor 1 alpha 1)
- SPARC (secreted protein acidic and cysteine rich)
- MT-ND2 (mitochondrially encoded NADH dehydrogenase 2)
- S100A4 (S100 calcium binding protein A4)
- NACA (nascent polypeptide associated complex subunit alpha)
- ACTA2 (actin alpha 2, smooth muscle)
- RPL32 (ribosomal protein L32)
- RPS4X (ribosomal protein S4 X-linked)
- RPS3 (ribosomal protein S3)
- RPL30 (ribosomal protein L30)
- TPT1 (tumor protein, translationally-controlled 1)
- IGFBP7 (insulin like growth factor binding protein 7)
- C11orf96 (chromosome 11 open reading frame 96)
- NFKBIA (NFKB inhibitor alpha)
- RPL3 (ribosomal protein L3)
- CEBPD (CCAAT enhancer binding protein delta)
- RPS19 (ribosomal protein S19)
- COL1A2 (collagen type I alpha 2 chain)
- RPS3A (ribosomal protein S3A)
- GADD45B (growth arrest and DNA damage inducible beta)
- RPS14 (ribosomal protein S14)
- RPS23 (ribosomal protein S23)
- RPL21 (ribosomal protein L21)
- RPL8 (ribosomal protein L8)
- RPL41 (ribosomal protein L41)
- RPL5 (ribosomal protein L5)
- IFITM3 (interferon induced transmembrane protein 3)
- RPS27 (ribosomal protein S27)
- RPS5 (ribosomal protein S5)
- VIM (vimentin)
- RPL37A (ribosomal protein L37a)
- RPS15A (ribosomal protein S15a)
- RPL37 (ribosomal protein L37)
- RPL26 (ribosomal protein L26)
- MT-CO3 (mitochondrially encoded cytochrome c oxidase III)
- RPL9 (ribosomal protein L9)
- RPL10A (ribosomal protein L10a)
- MYL6 (myosin light chain 6)
- RPS28 (ribosomal protein S28)
- RPS11 (ribosomal protein S11)
- TIMP1 (TIMP metallopeptidase inhibitor 1)
- H3-3B (H3.3 histone B)
- RPL13A (ribosomal protein L13a)
- RPL29 (ribosomal protein L29)
- RPS27A (ribosomal protein S27a)
- RPS13 (ribosomal protein S13)
- RPL36 (ribosomal protein L36)
- RPL11 (ribosomal protein L11)
- S100A6 (S100 calcium binding protein A6)
- MT-CO2 (mitochondrially encoded cytochrome c oxidase II)
- B2M (beta-2-microglobulin)
- RPL18 (ribosomal protein L18)

Set: Uterus-pericyte Cell
